cardiovascular organ benign neoplasm
Homo sapiens, DISEASES (Jensen lab), knowledge channel; confidence from 1 to 5

An organ system benign neoplasm disease located in the blood, heart, blood vessels or the lymphatic system.

Identifier: DOID:0060091
Parent terms: is a organ system benign neoplasm; is a cardiovascular system disease
Child terms with annotated genes: hemangioma (16)

Genes annotated directly (1):
- VHL (von Hippel-Lindau tumor suppressor): confidence 5, MedlinePlus

Further genes annotated to more specific terms (15):
AKT1, CCM2, GNAQ, KLLN, KRIT1, LIFR, PDCD10, PIK3CA, PTEN, SDHB, SDHC, SDHD, SEC23B, TEK, WWP1
